# vacuole fusion

Organism: Xenopus tropicalis
Source: Gene Ontology annotations
Aspect: biological process
Evidence codes: IBA biological aspect of ancestor

Merging of two or more vacuoles, or of vacuoles and vesicles within a cell to form a single larger vacuole.

Genes annotated directly (1):
- vps39 (VPS39 HOPS complex subunit): involved in, IBA

Further genes annotated to more specific terms (1):
vps16

Identifier: GO:0097576
Parent terms: is a vacuole organization; is a organelle fusion
Child terms with annotated genes: vacuole fusion, non-autophagic (1)
